Organism: Macaca mulatta
Source: Gene Ontology annotations
Aspect: biological process
Evidence codes: IBA biological aspect of ancestor; IEA electronic annotation; ISS sequence or structural similarity

Genes annotated directly (8):
- AFAP1L2 (actin filament associated protein 1 like 2): involved in, IEA; IBA
- GPER1 (G protein-coupled estrogen receptor 1): involved in, IEA; ISS
- HIP1 (huntingtin interacting protein 1): involved in, IEA; IBA
- HIP1R (huntingtin interacting protein 1 related): involved in, IBA; IEA
- PDE6G (phosphodiesterase 6G): involved in, IBA
- PDE6H (phosphodiesterase 6H): involved in, IBA
- SHKBP1 (SH3KBP1 binding protein 1): involved in, IBA; IEA
- TGFB1 (transforming growth factor beta 1): acts upstream of, ISS

Genes annotated directly: involved in, IEA (15):
- DGKD (diacylglycerol kinase delta)
- NEU3 (neuraminidase 3)
- ANTXR1 (ANTXR cell adhesion molecule 1)
- SPRY2 (sprouty RTK signaling antagonist 2)
- SACK1B (scaffolding CK1 anchoring protein B)
- RALA (RAS like proto-oncogene A)
- PLAU (plasminogen activator, urokinase)
- PLAUR (plasminogen activator, urokinase receptor)
- ADRA2A (adrenoceptor alpha 2A)
- AGT (angiotensinogen)
- RALB (RAS like proto-oncogene B)
- MMP9 (matrix metallopeptidase 9)
- ADAM17 (ADAM metallopeptidase domain 17)
- AGR2 (anterior gradient 2, protein disulphide isomerase family member)
- CCDC88A (coiled-coil domain containing 88A)

GO term: positive regulation of epidermal growth factor receptor signaling pathway
Any process that activates or increases the frequency, rate or extent of epidermal growth factor receptor signaling pathway activity.
Identifier: GO:0045742
Synonyms: positive regulation of EGF receptor signaling pathway; positive regulation of EGF receptor signalling pathway; positive regulation of EGFR signaling pathway; up regulation of epidermal growth factor receptor signaling pathway; up-regulation of epidermal growth factor receptor signaling pathway; upregulation of epidermal growth factor receptor signaling pathway
Parent terms: is a regulation of epidermal growth factor receptor signaling pathway; is a positive regulation of ERBB signaling pathway
Regulates: positively regulates epidermal growth factor receptor signaling pathway
